GO term: neuromuscular junction
Species: Sus scrofa
Database: Gene Ontology annotations
Description: The junction between the axon of a motor neuron and a muscle fiber. In response to the arrival of action potentials, the presynaptic button releases molecules of neurotransmitters into the synaptic cleft. These diffuse across the cleft and transmit the signal to the postsynaptic membrane of the muscle fiber, leading to a change in post-synaptic potential.
Identifier: GO:0031594
Parent terms: is a synapse
Aspect: cellular component
Evidence codes: IBA biological aspect of ancestor; IEA electronic annotation; ISS sequence or structural similarity

Genes annotated directly (3):
- CHRND (cholinergic receptor nicotinic delta subunit): is active in, IEA | located in, IEA
- F2R (coagulation factor II thrombin receptor): located in, ISS
- LOC100512810 (acetylcholine receptor subunit epsilon): is active in, IEA | located in, IEA

Genes annotated directly: located in, IEA (21):
SERPINE2, CIB2, SYP, TRIP4, DLG2, DES, DLG4, SLC8A3, SV2A, HDAC4, ITGB1, CHRNG, MUSK, PRKAR1A, MYH9, CHRNA1, COL4A5, DLG3, LRP4, CDH15, P2RX7

Genes annotated directly: is active in, IEA (16):
CD2AP, CHRNB1, COLQ, CRK, CRKL, DLGAP3, DLGAP4, ERBB2, ERBB4, ITGA3, LAMA2, LAMA4, LAMA5, LAMB2, NEFL, NGFR

Genes annotated directly: is active in, IBA (5):
CDK5RAP1, FCHSD1, FCHSD2, UNC13A, UNC13C

Genes annotated directly: is active in, IBA | located in, IEA (5):
- SYNC (syncoilin, intermediate filament protein)
- SYNGR3 (synaptogyrin 3)
- DLG1 (discs large MAGUK scaffold protein 1)
- UTRN (utrophin)
- PDZRN3 (PDZ domain containing ring finger 3)
